RPL10 (Homo sapiens): relations recorded in curated interaction databases (part 2 of 2)

RPL10 interacts with RBM39 (BioGRID) [PMID 28302793, 35271311]; RBM42 (BioGRID) [PMID 35271311]; RBM8A (BioGRID) [PMID 35271311]; RBX1 (BioGRID) [PMID 30349055]; RC3H1 (BioGRID) [PMID 30209976]; RC3H2 (BioGRID) [PMID 30209976]; RCHY1 (BioGRID) [PMID 34091597]; RECQL4 (BioGRID) [PMID 29229926, 34921745]; REST (BioGRID) [PMID 27976729]; RFC2 (IntAct/BioGRID) [PMID 26496610]; RFC3 (IntAct/BioGRID) [PMID 26496610]; RFC4 (IntAct/BioGRID) [PMID 26496610]; RFC5 (IntAct/BioGRID) [PMID 26496610]; RIN3 (BioGRID) [PMID 32552912]; RIOK1 (BioGRID) [PMID 21081503]; RIOX1 (IntAct/BioGRID) [PMID 26496610]; RIOX2 (IntAct/BioGRID) [PMID 26496610]; RNF113A (BioGRID) [PMID 35819319]; RNF123 (BioGRID) [PMID 29676528, 33961781]; RNF2 (BioGRID) [PMID 24457600]; RNF4 (BioGRID) [PMID 29180619]; ROCK2 (BioGRID) [PMID 33961781]; RPF1 (BioGRID) [PMID 33961781]; RPF2 (BioGRID) [PMID 33961781]; RPL10A (IntAct/BioGRID) [PMID 26344197, 26496610].
RPL10 interacts with RPL10L (BioGRID) [PMID 33961781]; RPL11 (IntAct/BioGRID) [PMID 22939629, 26344197, 26496610, 33961781, 35271311]; RPL12 (IntAct/BioGRID) [PMID 22939629, 26344197, 26496610]; RPL13 (IntAct/BioGRID) [PMID 26344197, 26496610, 33961781, 35271311]; RPL13A (IntAct/BioGRID) [PMID 26344197, 26496610, 33961781]; RPL14 (IntAct/BioGRID) [PMID 22939629, 26344197, 26496610]; RPL15 (IntAct/BioGRID) [PMID 26344197, 26496610]; RPL17 (IntAct/BioGRID) [PMID 26496610]; RPL18 (IntAct/BioGRID) [PMID 22939629, 26344197, 26496610]; RPL18A (IntAct/BioGRID) [PMID 26344197, 26496610]; RPL19 (IntAct/BioGRID) [PMID 22939629, 26344197, 26496610, 35271311]; RPL21 (BioGRID) [PMID 22939629, 26344197]; RPL22 (IntAct/BioGRID) [PMID 26344197, 26496610]; RPL23 (IntAct/BioGRID) [PMID 22939629, 26344197, 26496610]; RPL23A (IntAct/BioGRID) [PMID 22939629, 26344197, 26496610]; RPL24 (IntAct/BioGRID) [PMID 26344197, 26496610]; RPL26 (BioGRID) [PMID 26344197, 33961781]; RPL26L1 (BioGRID) [PMID 26344197, 33961781]; RPL27 (IntAct/BioGRID) [PMID 26344197, 26496610, 33961781]; RPL27A (IntAct/BioGRID) [PMID 22939629, 26344197, 26496610]; RPL29 (IntAct/BioGRID) [PMID 26496610]; RPL3 (IntAct/BioGRID) [PMID 22939629, 26344197, 26496610, 33961781]; RPL30 (IntAct/BioGRID) [PMID 22939629, 26344197, 26496610]; RPL31 (IntAct/BioGRID) [PMID 22939629, 26344197, 26496610]; RPL32 (IntAct/BioGRID) [PMID 26496610].
RPL10 interacts with RPL35 (IntAct/BioGRID) [PMID 26344197, 26496610, 27184079]; RPL35A (BioGRID) [PMID 26344197]; RPL36 (IntAct/BioGRID) [PMID 26344197, 26496610]; RPL37A (BioGRID) [PMID 26344197]; RPL38 (IntAct/BioGRID) [PMID 22939629, 26344197, 26496610]; RPL4 (IntAct/BioGRID) [PMID 22939629, 26344197, 26496610, 33961781, 35271311]; RPL5 (IntAct/BioGRID) [PMID 22939629, 26344197, 26496610, 33961781, 35271311]; RPL6 (IntAct/BioGRID) [PMID 22939629, 26344197, 26496610]; RPL7 (IntAct/BioGRID) [PMID 22939629, 26344197, 26496610]; RPL7A (IntAct/BioGRID) [PMID 22939629, 26344197, 26496610, 33961781]; RPL7L1 (BioGRID) [PMID 33961781]; RPL8 (IntAct/BioGRID) [PMID 22939629, 26344197, 26496610]; RPL9 (IntAct/BioGRID) [PMID 22939629, 26344197, 26496610]; RPL9P7 (IntAct/BioGRID) [PMID 22939629, 26344197, 26496610]; RPL9P8 (IntAct/BioGRID) [PMID 22939629, 26344197, 26496610]; RPLP0 (IntAct/BioGRID) [PMID 26344197, 26496610, 33961781]; RPLP0P6 (BioGRID) [PMID 22939629]; RPLP1 (BioGRID) [PMID 26344197]; RPLP2 (BioGRID) [PMID 26344197]; RPP30 (IntAct) [PMID 26496610]; RPS10 (IntAct/BioGRID) [PMID 22939629, 26344197, 26496610]; RPS11 (IntAct/BioGRID) [PMID 26344197, 26496610]; RPS12 (IntAct/BioGRID) [PMID 26344197, 26496610]; RPS13 (IntAct/BioGRID) [PMID 22939629, 26344197, 26496610]; RPS14 (IntAct/BioGRID) [PMID 26344197, 26496610].
RPL10 interacts with RPS15 (BioGRID) [PMID 26344197, 33961781]; RPS15A (IntAct/BioGRID) [PMID 22939629, 26344197, 26496610]; RPS16 (IntAct/BioGRID) [PMID 22939629, 26344197, 26496610, 35271311]; RPS17 (IntAct/BioGRID) [PMID 22939629, 26496610]; RPS18 (IntAct/BioGRID) [PMID 26344197, 26496610]; RPS19 (IntAct/BioGRID) [PMID 26344197, 26496610, 33961781]; RPS2 (IntAct/BioGRID) [PMID 22939629, 26344197, 26496610]; RPS20 (IntAct/BioGRID) [PMID 26344197, 26496610]; RPS21 (IntAct/BioGRID) [PMID 22939629, 26496610]; RPS23 (IntAct/BioGRID) [PMID 22939629, 26344197, 26496610]; RPS24 (IntAct/BioGRID) [PMID 22939629, 26496610]; RPS25 (IntAct/BioGRID) [PMID 26344197, 26496610]; RPS26 (IntAct/BioGRID) [PMID 22939629, 26344197, 26496610]; RPS27 (IntAct/BioGRID) [PMID 26344197, 26496610]; RPS27A (IntAct/BioGRID) [PMID 26496610, 33961781]; RPS29 (IntAct/BioGRID) [PMID 26496610]; RPS3 (IntAct/BioGRID) [PMID 26344197, 26496610, 27184079]; RPS3A (IntAct/BioGRID) [PMID 22939629, 26344197, 26496610]; RPS4X (IntAct/BioGRID) [PMID 22939629, 26344197, 26496610]; RPS5 (IntAct/BioGRID) [PMID 26344197, 26496610]; RPS6 (IntAct/BioGRID) [PMID 26344197, 26496610]; RPS6KB2 (BioGRID) [PMID 30320934]; RPS7 (IntAct/BioGRID) [PMID 22939629, 26344197, 26496610]; RPS8 (IntAct/BioGRID) [PMID 26344197, 26496610]; RPS9 (IntAct/BioGRID) [PMID 26344197, 26496610].
RPL10 interacts with RPSA (BioGRID) [PMID 22939629, 26344197, 26496610]; RRP12 (IntAct/BioGRID) [PMID 26496610]; RRP15 (IntAct/BioGRID) [PMID 26496610, 33961781]; RRP1B (IntAct) [PMID 20926688]; RSL24D1 (BioGRID) [PMID 33961781]; RTCB (IntAct/BioGRID) [PMID 26496610]; RTRAF (IntAct/BioGRID) [PMID 26496610]; RUFY1 (BioGRID) [PMID 36282215]; SCAF1 (IntAct/BioGRID) [PMID 26496610]; SEC61B (BioGRID) [PMID 35271311]; SENP3 (BioGRID) [PMID 33961781]; SERBP1 (IntAct/BioGRID) [PMID 26496610]; SF3B1 (BioGRID) [PMID 22751105]; SFN (BioGRID) [PMID 17361185]; SGPL1 (IntAct/BioGRID) [PMID 26496610]; SIRT7 (BioGRID) [PMID 22586326]; SKIC2 (IntAct/BioGRID) [PMID 26496610]; SKIC3 (IntAct/BioGRID) [PMID 26496610]; SLC25A3 (BioGRID) [PMID 22939629]; SLC25A6 (BioGRID) [PMID 22939629]; SMARCA5 (IntAct/BioGRID) [PMID 26496610]; SMN1 (BioGRID) [PMID 19928837]; SMN2 (BioGRID) [PMID 19928837]; SNAI1 (BioGRID) [PMID 29331416]; SNCA (BioGRID) [PMID 36634849].
RPL10 interacts with SND1 (IntAct/BioGRID) [PMID 26496610]; SNRNP70 (BioGRID) [PMID 29802200]; SNRPB2 (IntAct/BioGRID) [PMID 26496610]; SORL1 (BioGRID) [PMID 33961781]; SPATS2 (IntAct/BioGRID) [PMID 26496610]; SPIN2A (BioGRID) [PMID 26496610]; SPRTN (BioGRID) [PMID 33567341]; SRC (IntAct/BioGRID) [PMID 12138090, 16741966]; SRP14 (IntAct/BioGRID) [PMID 26496610, 35271311]; SRP19 (BioGRID) [PMID 35271311]; SRP68 (BioGRID) [PMID 35271311]; SRP72 (IntAct/BioGRID) [PMID 26496610, 35271311]; SRP9 (BioGRID) [PMID 35271311]; SRPRA (IntAct/BioGRID) [PMID 26496610]; SRRM2 (IntAct/BioGRID) [PMID 30021884]; STAU1 (IntAct/BioGRID) [PMID 15303970, 23125841]; STAU2 (BioGRID) [PMID 33961781]; STIP1 (BioGRID) [PMID 33239621]; SUCO (IntAct/BioGRID) [PMID 26496610]; SUMO2 (BioGRID) [PMID 32786267]; SUPT16H (IntAct/BioGRID) [PMID 26496610]; SURF6 (BioGRID) [PMID 33961781]; SYNCRIP (BioGRID) [PMID 22939629]; TAB1 (IntAct/BioGRID) [PMID 21900206]; TAF1 (BIND) [PMID 12808131, 15899964].
RPL10 interacts with TARDBP (BioGRID) [PMID 20020773]; TBL2 (IntAct/BioGRID) [PMID 26496610]; TBPL1 (IntAct/BioGRID/HPRD) [PMID 16169070]; TEPSIN (IntAct/BioGRID) [PMID 26496610]; TEX10 (IntAct/BioGRID) [PMID 26496610, 33961781]; TFB1M (IntAct/BioGRID) [PMID 26496610]; TGFB1 (BioGRID) [PMID 27684187]; THAP12 (BioGRID) [PMID 33961781]; TIPARP (BioGRID) [PMID 35439318]; TMA16 (IntAct/BioGRID) [PMID 26496610]; TMPO (BioGRID) [PMID 28902428]; TOP2A (IntAct/BioGRID) [PMID 26496610, 35271311]; TOP2B (IntAct/BioGRID) [PMID 26496610]; TOP3B (IntAct/BioGRID) [PMID 26496610]; TPT1 (BioGRID) [PMID 35271311]; TRIM25 (BioGRID) [PMID 29117863]; TRIM28 (BioGRID) [PMID 29955894]; TRIM31 (BioGRID) [PMID 34650049]; TRIM37 (BioGRID) [PMID 33194618]; TRIM67 (BioGRID) [PMID 36215168]; TRMT112 (IntAct/BioGRID) [PMID 26496610]; TRMT1L (IntAct/BioGRID) [PMID 26496610]; TSPYL1 (BioGRID) [PMID 33961781]; TSR1 (IntAct/BioGRID) [PMID 26496610]; TSR3 (IntAct/BioGRID) [PMID 26496610].
RPL10 interacts with TUBGCP3 (BioGRID) [PMID 23443559]; UBAC1 (BioGRID) [PMID 33961781]; UBAC2 (IntAct/BioGRID) [PMID 22119785]; UBE2O (BioGRID) [PMID 33961781, 36273042]; UBL4A (BioGRID) [PMID 23246001]; UBTF (IntAct/BioGRID) [PMID 26496610]; UFL1 (BioGRID) [PMID 32807901]; UHRF1 (IntAct/BioGRID) [PMID 26496610]; USP10 (IntAct/BioGRID) [PMID 26496610]; USP36 (IntAct/BioGRID) [PMID 26496610]; UTP23 (IntAct/BioGRID) [PMID 26496610]; VCAM1 (IntAct/BioGRID) [PMID 19738201, 22623428]; VCP (BioGRID) [PMID 35562734]; VIRMA (BioGRID) [PMID 29507755]; VRK1 (BioGRID) [PMID 28927264]; WAPL (IntAct/BioGRID) [PMID 26496610]; WDR5 (BioGRID) [PMID 33022573]; WDR6 (IntAct/BioGRID) [PMID 26496610]; WDR77 (BioGRID) [PMID 28977470]; WWP1 (BioGRID) [PMID 29635000, 35264565]; WWP2 (BioGRID) [PMID 31048545]; XRCC3 (IntAct/BioGRID) [PMID 26496610]; YBX1 (BioGRID) [PMID 33961781]; YBX3 (BioGRID) [PMID 33961781]; YES1 (IntAct/BioGRID/HPRD) [PMID 12138090, 16741966].
RPL10 interacts with YTHDF1 (IntAct/BioGRID) [PMID 26496610]; YTHDF2 (IntAct/BioGRID) [PMID 26496610]; YTHDF3 (IntAct/BioGRID) [PMID 26496610]; ZBTB11 (BioGRID) [PMID 33961781]; ZBTB24 (BioGRID) [PMID 33961781]; ZC3H18 (IntAct/BioGRID) [PMID 29298432]; ZMYND11 (IntAct/BioGRID) [PMID 26496610]; ZNF496 (BioGRID) [PMID 33961781]; ZNF574 (BioGRID) [PMID 33961781]; ZNF579 (BioGRID) [PMID 33961781]; ZNF598 (IntAct/BioGRID) [PMID 26496610]; ZNF622 (IntAct/BioGRID) [PMID 26496610]; ZNF638 (BioGRID) [PMID 33961781]; ZNF668 (BioGRID) [PMID 33961781]; ZNF746 (BioGRID) [PMID 25315684]; ZRANB1 (BioGRID) [PMID 35944360].
RPL10 is in a complex with ACTA2 (CORUM) [PMID 12777385]; ACTG2 (CORUM) [PMID 12777385]; BRIX1 (CORUM) [PMID 12777385]; CDK11B (CORUM) [PMID 11960984]; DDX21 (CORUM) [PMID 12777385]; DHX15 (CORUM) [PMID 11960984]; DHX9 (CORUM) [PMID 12777385]; EBNA1BP2 (CORUM) [PMID 12777385]; EEF1A1 (CORUM) [PMID 12777385]; EEF2 (CORUM) [PMID 12777385]; FAU (CORUM) [PMID 14681386]; FBL (CORUM) [PMID 12777385]; GAS8 (CORUM) [PMID 11960984]; GNL3 (CORUM) [PMID 12777385]; H1-10 (CORUM) [PMID 12777385]; H1-3 (CORUM) [PMID 12777385]; H2BC14 (CORUM) [PMID 12777385]; HNRNPA1 (CORUM) [PMID 12777385]; HNRNPM (CORUM) [PMID 12777385]; HNRNPU (CORUM) [PMID 12777385]; IGF2BP1 (CORUM) [PMID 12777385]; ILF2 (CORUM) [PMID 12777385]; ILF3 (CORUM) [PMID 12777385]; LUC7L2 (CORUM) [PMID 12777385]; LYAR (CORUM) [PMID 12777385].
RPL10 is in a complex with MND1 (CORUM) [PMID 11960984]; MYBBP1A (CORUM) [PMID 12777385]; NAP1L1 (CORUM) [PMID 12777385]; NCL (CORUM) [PMID 12777385]; NOLC1 (CORUM) [PMID 12777385]; NOP56 (CORUM) [PMID 12777385]; NOP58 (CORUM) [PMID 12777385]; NPM1 (CORUM) [PMID 12777385]; PIN4 (CORUM) [PMID 11960984]; PWP1 (CORUM) [PMID 12777385]; RBM28 (CORUM) [PMID 11960984, 12777385]; RNA28S5 (IntAct) [PMID 14681455, 25901680, 26684695, 30075139, 34081545, 36517592]; RNA5-8S5 (IntAct) [PMID 14681455, 25901680, 26684695, 30075139, 34081545, 36517592]; RNA5S17 (IntAct) [PMID 14681455, 25901680, 26684695, 30075139, 34081545, 36517592]; RPL10A (IntAct/CORUM) [PMID 11960984, 12777385, 14681386, 14681455, 25901680, 26684695 and 3 more]; RPL11 (IntAct/CORUM) [PMID 12777385, 14681386, 14681455, 25901680, 26684695, 30075139 and 2 more]; RPL12 (IntAct/CORUM) [PMID 12777385, 14681386, 14681455, 25901680, 26684695, 30075139 and 2 more]; RPL13 (IntAct/CORUM) [PMID 12777385, 14681386, 14681455, 25901680, 26684695, 30075139 and 2 more]; RPL13A (IntAct/CORUM) [PMID 12777385, 14681386, 14681455, 25901680, 26684695, 30075139 and 2 more]; RPL14 (IntAct/CORUM) [PMID 12777385, 14681386, 14681455, 25901680, 26684695, 30075139 and 2 more]; RPL15 (IntAct/CORUM) [PMID 12777385, 14681386, 14681455, 25901680, 26684695, 30075139 and 2 more]; RPL17 (IntAct/CORUM) [PMID 12777385, 14681386, 14681455, 25901680, 26684695, 30075139 and 2 more]; RPL18 (IntAct/CORUM) [PMID 12777385, 14681386, 14681455, 25901680, 26684695, 30075139 and 2 more]; RPL18A (IntAct/CORUM) [PMID 12777385, 14681386, 14681455, 25901680, 26684695, 30075139 and 2 more]; RPL19 (IntAct/CORUM) [PMID 12777385, 14681386, 14681455, 25901680, 26684695, 30075139 and 2 more].
RPL10 is in a complex with RPL21 (IntAct/CORUM) [PMID 12777385, 14681386, 14681455, 25901680, 26684695, 30075139 and 2 more]; RPL22 (CORUM) [PMID 12777385, 14681386]; RPL23 (IntAct/CORUM) [PMID 12777385, 14681386, 14681455, 25901680, 26684695, 30075139 and 2 more]; RPL23A (IntAct/CORUM) [PMID 12777385, 14681386, 14681455, 25901680, 26684695, 30075139 and 2 more]; RPL24 (IntAct/CORUM) [PMID 12777385, 14681386, 14681455, 25901680, 26684695, 30075139 and 2 more]; RPL26 (CORUM) [PMID 12777385, 14681386]; RPL27 (IntAct/CORUM) [PMID 12777385, 14681386, 14681455, 25901680, 26684695, 30075139 and 2 more]; RPL27A (IntAct/CORUM) [PMID 12777385, 14681386, 14681455, 25901680, 26684695, 30075139 and 2 more]; RPL28 (IntAct/CORUM) [PMID 12777385, 14681386, 14681455, 25901680, 26684695, 30075139 and 2 more]; RPL29 (IntAct/CORUM) [PMID 12777385, 14681386, 14681455, 25901680, 26684695, 30075139 and 2 more]; RPL3 (IntAct/CORUM) [PMID 12777385, 14681386, 14681455, 25901680, 30075139]; RPL30 (IntAct/CORUM) [PMID 12777385, 14681386, 14681455, 25901680, 26684695, 30075139 and 2 more]; RPL31 (IntAct/CORUM) [PMID 12777385, 14681386, 14681455, 25901680, 26684695, 30075139 and 2 more]; RPL32 (IntAct/CORUM) [PMID 12777385, 14681386, 14681455, 25901680, 26684695, 30075139 and 2 more]; RPL34 (IntAct/CORUM) [PMID 14681386, 14681455, 25901680, 26684695, 30075139, 34081545 and 1 more]; RPL35 (IntAct/CORUM) [PMID 12777385, 14681386, 14681455, 25901680, 26684695, 30075139 and 2 more]; RPL35A (IntAct/CORUM) [PMID 12777385, 14681386, 14681455, 25901680, 26684695, 30075139 and 2 more]; RPL36 (IntAct/CORUM) [PMID 12777385, 14681386, 14681455, 25901680, 26684695, 30075139 and 2 more]; RPL36A (IntAct/CORUM) [PMID 12777385, 14681386, 14681455, 25901680, 26684695, 30075139 and 2 more]; RPL37 (IntAct/CORUM) [PMID 14681386, 14681455, 25901680, 26684695, 30075139, 34081545 and 1 more]; RPL37A (IntAct/CORUM) [PMID 12777385, 14681386, 14681455, 25901680, 26684695, 30075139 and 2 more]; RPL38 (IntAct/CORUM) [PMID 14681386, 14681455, 25901680, 26684695, 30075139, 34081545 and 1 more]; RPL39 (IntAct/CORUM) [PMID 12777385, 14681386, 14681455, 25901680, 26684695, 30075139 and 2 more]; RPL3L (IntAct) [PMID 14681455, 25901680, 26684695, 30075139, 34081545, 36517592]; RPL4 (IntAct/CORUM) [PMID 12777385, 14681386, 14681455, 25901680, 26684695, 30075139 and 2 more].
RPL10 is in a complex with RPL41 (IntAct/CORUM) [PMID 14681386, 14681455, 25901680, 26684695, 30075139, 34081545 and 1 more]; RPL5 (IntAct/CORUM) [PMID 12777385, 14681386, 14681455, 25901680, 26684695, 30075139 and 2 more]; RPL6 (IntAct/CORUM) [PMID 12777385, 14681386, 14681455, 25901680, 26684695, 30075139 and 2 more]; RPL7 (IntAct/CORUM) [PMID 12777385, 14681386, 14681455, 25901680, 26684695, 30075139 and 2 more]; RPL7A (IntAct/CORUM) [PMID 12777385, 14681386, 14681455, 25901680, 26684695, 30075139 and 2 more]; RPL8 (IntAct/CORUM) [PMID 12777385, 14681386, 14681455, 25901680, 26684695, 30075139 and 2 more]; RPL9 (IntAct/CORUM) [PMID 12777385, 14681386, 14681455, 25901680, 26684695, 30075139 and 2 more]; RPL9P7 (IntAct/CORUM) [PMID 12777385, 14681386, 14681455, 25901680, 26684695, 30075139 and 2 more]; RPL9P8 (IntAct/CORUM) [PMID 12777385, 14681386, 14681455, 25901680, 26684695, 30075139 and 2 more]; RPLP0 (IntAct/CORUM) [PMID 12777385, 14681386, 14681455, 25901680, 26684695, 30075139 and 2 more]; RPLP1 (IntAct/CORUM) [PMID 12777385, 14681386, 14681455, 25901680, 26684695, 30075139 and 2 more]; RPLP2 (IntAct/CORUM) [PMID 12777385, 14681386, 14681455, 25901680, 26684695, 30075139 and 2 more]; RPS10 (CORUM) [PMID 14681386]; RPS11 (CORUM) [PMID 12777385, 14681386]; RPS12 (CORUM) [PMID 12777385, 14681386]; RPS13 (CORUM) [PMID 12777385, 14681386]; RPS14 (CORUM) [PMID 12777385, 14681386]; RPS15 (CORUM) [PMID 12777385, 14681386]; RPS15A (CORUM) [PMID 12777385, 14681386]; RPS16 (CORUM) [PMID 12777385, 14681386]; RPS17 (CORUM) [PMID 12777385, 14681386]; RPS18 (CORUM) [PMID 12777385, 14681386]; RPS19 (CORUM) [PMID 14681386]; RPS2 (CORUM) [PMID 12777385, 14681386]; RPS20 (CORUM) [PMID 14681386].
RPL10 is in a complex with RPS21 (CORUM) [PMID 14681386]; RPS23 (CORUM) [PMID 12777385, 14681386]; RPS24 (CORUM) [PMID 12777385, 14681386]; RPS25 (CORUM) [PMID 14681386]; RPS26 (CORUM) [PMID 14681386]; RPS27 (CORUM) [PMID 14681386]; RPS27A (CORUM) [PMID 14681386]; RPS28 (CORUM) [PMID 14681386]; RPS29 (CORUM) [PMID 12777385, 14681386]; RPS3 (CORUM) [PMID 14681386]; RPS3A (CORUM) [PMID 12777385, 14681386]; RPS4X (CORUM) [PMID 14681386]; RPS4Y1 (CORUM) [PMID 14681386]; RPS5 (CORUM) [PMID 14681386]; RPS6 (CORUM) [PMID 12777385, 14681386]; RPS7 (CORUM) [PMID 12777385, 14681386]; RPS8 (CORUM) [PMID 12777385, 14681386]; RPS9 (CORUM) [PMID 11960984, 12777385, 14681386]; RPSA (CORUM) [PMID 14681386]; RSL1D1 (CORUM) [PMID 11960984, 12777385]; SCYL2 (CORUM) [PMID 12777385]; SLC25A5 (CORUM) [PMID 12777385]; SNU13 (CORUM) [PMID 12777385]; SRP14 (CORUM) [PMID 12777385]; SRPK1 (CORUM) [PMID 12777385].
RPL10 is in a complex with TCOF1 (CORUM) [PMID 12777385]; TOP1 (CORUM) [PMID 12777385]; TPX2 (CORUM) [PMID 11960984]; TUBA1A (CORUM) [PMID 12777385]; TUBA1B (CORUM) [PMID 11960984]; TUBB1 (CORUM) [PMID 12777385]; TUFM (CORUM) [PMID 12777385]; U2AF1 (CORUM) [PMID 12777385]; U2AF2 (CORUM) [PMID 12777385]; UBA52 (IntAct/CORUM) [PMID 14681386, 14681455, 25901680, 26684695, 30075139, 34081545 and 1 more]; YBX1 (CORUM) [PMID 12777385].